Gene set: ACVRL1
Species: Homo sapiens
Database: Harmonizome dataset KEA Substrates of Kinases
Description: activin A receptor type II-like 1. This gene encodes a type I cell-surface receptor for the TGF-beta superfamily of ligands. It shares with other type I receptors a high degree of similarity in serine-threonine kinase subdomains, a glycine- and serine-rich region (called the GS domain) preceding the kinase domain, and a short C-terminal tail. The encoded protein, sometimes termed ALK1, shares similar domain structures with other closely related ALK or activin receptor-like kinase proteins that form a subfamily of receptor serine/threonine kinases. Mutations in this gene are associated with hemorrhagic telangiectasia type 2, also known as Rendu-Osler-Weber syndrome 2. [provided by RefSeq, Jul 2008] (NCBI Entrez Gene Database, 94)
Link: http://www.ncbi.nlm.nih.gov/gene/94
Set type: kinase
Association: substrate-kinase associations from low-throughput or high-throughput phosphoproteomics data
Measurement: association by data aggregation

Genes (1):
- ENG (endoglin)
